# regulation of retinoic acid receptor signaling pathway

Organism: Gallus gallus
Source: Gene Ontology annotations
Aspect: biological process
Evidence codes: IBA biological aspect of ancestor; IEA electronic annotation

Any process that modulates the frequency, rate or extent of retinoic acid receptor signaling pathway activity.

Genes annotated directly (2):
- DHRS3 (dehydrogenase/reductase 3): involved in, IBA
- SNW1 (SNW domain containing 1): involved in, IEA

Further genes annotated to more specific terms (2):
- CALR (calreticulin)
- CNOT1 (CCR4-NOT transcription complex subunit 1)

Identifier: GO:0048385
Synonyms: regulation of RAR signaling pathway; regulation of retinoic acid receptor signalling pathway
Parent terms: is a regulation of intracellular signal transduction
Regulates: regulates retinoic acid receptor signaling pathway
Child terms with annotated genes: negative regulation of retinoic acid receptor signaling pathway (2)
